# Early-onset autosomal recessive TTN-related distal myopathy

Organism: Homo sapiens
Source: Orphanet rare diseases and associated genes

Associated genes (1):
- TTN (titin): disease-causing germline mutation(s), PMID:27796757

Identifier: ORPHA:707983
Parent terms: is a Autosomal recessive distal myopathy
